Streptomyces chromofuscus: curated Gene Ontology annotations
Source: UniProt-GOA
Evidence codes: IDA direct assay

methyltransferase activity (molecular function, GO:0008168)
- herF (Polyketide synthase-like methyltransferase domain-containing protein): enables, IDA PMID:23992865
